Organism: Homo sapiens
Source: CellMarker 2.0
Tissue: Serum
Condition: Unspecified Epithelial Ovarian Cancer

Marker genes (1):
- ITGAM (integrin subunit alpha M): review (PMID 31354741)

Cell type: Myeloid derived suppressor cell (MDSC), Serum, Unspecified Epithelial Ovarian Cancer
Cell Ontology: CL:0000889
Papers: A Call for Epidemiological Research on Myeloid-Derived Suppressor Cells in Ovarian Cancer: A Review of the Existing Immunological Evidence and Suggestions for Moving Forward. Frontiers in immunology 2019 (PMID 31354741)
